Organism: Homo sapiens
Source: DisGeNET, curated associations
Class: Congenital Abnormality

Associated genes (12):
- HAX1 (HCLS1 associated protein X-1): score 0.60; CTD, GENOMICS_ENGLAND; 0 papers
- VPS45 (vacuolar protein sorting 45 homolog): score 0.54; CTD, GENOMICS_ENGLAND; 1 papers
- ELANE (elastase, neutrophil expressed): score 0.50; GENOMICS_ENGLAND; 1 papers
- CSF3R (colony stimulating factor 3 receptor): score 0.40; GENOMICS_ENGLAND; 2 papers
- G6PC3 (glucose-6-phosphatase catalytic subunit 3): score 0.40; GENOMICS_ENGLAND; 3 papers
- GFI1 (growth factor independent 1 transcriptional repressor): score 0.37; GENOMICS_ENGLAND; 0 papers
- JAGN1 (jagunal vesicle mediated transporter 1): score 0.35; GENOMICS_ENGLAND; 1 papers
- GATA2 (GATA binding protein 2): score 0.33; GENOMICS_ENGLAND; 1 papers
- WAS (WASP actin nucleation promoting factor): score 0.32; GENOMICS_ENGLAND; 1 papers
- LAMTOR2 (late endosomal/lysosomal adaptor, MAPK and MTOR activator 2): score 0.32; GENOMICS_ENGLAND; 1 papers
- RMRP (RNA component of mitochondrial RNA processing endoribonuclease): score 0.30; GENOMICS_ENGLAND; 2 papers
- CXCR4 (C-X-C motif chemokine receptor 4): score 0.30; GENOMICS_ENGLAND; 2 papers

Disease: Congenital neutropenia
UMLS: C0340970
